# MAP kinase kinase kinase kinase activity

Organism: Candida dubliniensis CD36
Source: Gene Ontology annotations
Aspect: molecular function
Evidence codes: IEA electronic annotation

Catalysis of the phosphorylation of serine and threonine residues in a mitogen-activated protein kinase kinase kinase (MAPKKK), resulting in activation of MAPKKK. MAPKKK signaling pathways relay, amplify and integrate signals from the plasma membrane to the nucleus in response to a diverse range of extracellular stimuli.

Genes annotated directly (1):
- SSK2 (mitogen-activated protein kinase kinase kinase): enables, IEA

Identifier: GO:0008349
Synonyms: MAP4K activity; MAPKKKK
Parent terms: is a protein serine/threonine kinase activity
